Gene set: GOBP_INTERLEUKIN_4_MEDIATED_SIGNALING_PATHWAY
Species: Homo sapiens
Database: MSigDB 2026.2.Hs, GO biological process
Description: interleukin-4-mediated signaling pathway
Exact source: GO:0035771

Members (14):
- CD300LF (CD300 molecule like family member f)
- CD40 (CD40 molecule)
- CD83 (CD83 molecule)
- IL13RA1 (interleukin 13 receptor subunit alpha 1)
- IL2RG (interleukin 2 receptor subunit gamma)
- IL4 (interleukin 4)
- IL4R (interleukin 4 receptor)
- JAK1 (Janus kinase 1)
- JAK3 (Janus kinase 3)
- PARP14 (poly(ADP-ribose) polymerase family member 14)
- PTPN2 (protein tyrosine phosphatase non-receptor type 2)
- PTPRC (protein tyrosine phosphatase receptor type C)
- STAT5A (signal transducer and activator of transcription 5A)
- STAT6 (signal transducer and activator of transcription 6)
